Organism: Xenopus tropicalis
Source: Alliance of Genome Resources disease annotations
Evidence codes: IEA electronic annotation

Associated genes (2):
- shh (sonic hedgehog): implicated via orthology, IEA based on SHH (Hsa)
- lmbr1 (limb development membrane protein 1): implicated via orthology, IEA based on LMBR1 (Hsa)

Disease: preaxial polydactyly II
A polydactyly characterized by the presence of 3 phalanges within the thumb that has material basis in heterozygous mutation in the ZRS, a regulatory element of SHH, on chromosome 7q36.
Identifier: DOID:0060986
Synonyms: polydactyly of a triphalangeal thumb; POLYDACTYLY OF TRIPHALANGEAL THUMB; PPD2; TPT; TPT-PS syndrome; triphalangeal thumb with polydactyly
Parent terms: is a autosomal dominant disease; is a Congenital Foot Deformities; is a Preaxial Polydactyly
